# NEW1

Organism: Saccharomyces cerevisiae
Source: YeastEnrichr library PPI Hubs BioGRID 2018
Set type: interaction partners of the named gene

Genes (63):
RPL10, ALD6, RPL16A, RPN11, CRM1, FIN1, HEK2, DBP8, SWA2, TEF1, IDH2, RVB2, SPT21, PUF2, SSB1, PSA1, HSP104, RLP7, UBP8, HTA2, CSE4, AIM4, SBP1, DSN1, RPL3,
SPT10, NEW1, ESA1, DHH1, DED81, HTA1, TMA108, PEX7, RPN1, ESP1, PMP1, UBP3, SPT7, HHT2, TOM1, UTP4, HOG1, BRE5, HSP26, URN1, RPT5, RVB1, PMT1, BFR1, GSH1,
TMA46, RPB3, RPN10, LAS1, TEF4, CDH1, SSB2, SCP160, HHT1, YEF3, GSP2, CCT2, ASC1
